Organism: Saccharomyces cerevisiae S288C
Source: Alliance of Genome Resources disease annotations
Evidence codes: IEA electronic annotation

Associated genes (2):
- PTP1 (tyrosine protein phosphatase PTP1): implicated via orthology, IEA based on PTPN22 (Hsa)
- SOD2 (superoxide dismutase SOD2): marker via orthology, IEA based on SOD2 (Hsa)

Further genes annotated to more specific terms (1):
- PLC1 (phosphatidylinositol phospholipase C)

Disease: urticaria
A skin disease characterized by skin rash notable for pale red, raised and itchy bumps, located in the upper dermis.
Identifier: DOID:1555
Synonyms: Hives; urticarias
Parent terms: is a Immediate Hypersensitivity; is a vascular skin disease
Child terms with annotated genes: familial cold autoinflammatory syndrome (1); familial cold autoinflammatory syndrome 3 (1)
